microRNA set: positive regulation of natural killer cell proliferation (GO:0032819)
Species: Mus musculus
Database: miEAA, GO Annotations indirect mature

microRNAs (6):
mmu-miR-1894-5p, mmu-miR-3473d, mmu-miR-674-5p, mmu-miR-181b-5p, mmu-miR-505-5p, mmu-miR-375-3p
